Organism: Homo sapiens
Source: miEAA, miRWalk GO mature

microRNAs (454):
hsa-let-7a-3p, hsa-let-7a-5p, hsa-let-7b, hsa-let-7b-5p, hsa-let-7c, hsa-let-7c-3p, hsa-let-7c-5p, hsa-let-7d, hsa-let-7d-5p, hsa-let-7e, hsa-let-7e-3p, hsa-let-7e-5p, hsa-let-7f-1-3p, hsa-let-7f-2-3p, hsa-let-7f-5p, hsa-let-7g, hsa-let-7g-3p, hsa-let-7g-5p, hsa-let-7i, hsa-let-7i-5p, hsa-miR-1-3p, hsa-miR-100-5p, hsa-miR-101-3p, hsa-miR-103a-3p, hsa-mir-106a,
hsa-miR-106a-5p, hsa-mir-106b, hsa-miR-106b-3p, hsa-miR-106b-5p, hsa-miR-107, hsa-miR-10a-3p, hsa-miR-10a-5p, hsa-miR-10b-5p, hsa-miR-1180-3p, hsa-miR-122-5p, hsa-miR-1224-3p, hsa-miR-1225-3p, hsa-miR-1225-5p, hsa-miR-1226-3p, hsa-miR-1227-3p, hsa-miR-1229-3p, hsa-miR-1236-3p, hsa-miR-1237-3p, hsa-miR-124-3p, hsa-miR-1245a, hsa-miR-1249-3p, hsa-miR-1250-5p, hsa-mir-1258, hsa-miR-1258, hsa-miR-125a-3p,
hsa-miR-125a-5p, hsa-miR-125b-2-3p, hsa-miR-125b-5p, hsa-miR-126-3p, hsa-miR-1260a, hsa-miR-1260b, hsa-miR-1268a, hsa-miR-127-3p, hsa-miR-128-3p, hsa-miR-1285-3p, hsa-miR-1287-5p, hsa-miR-129-1-3p, hsa-miR-129-2-3p, hsa-miR-129-5p, hsa-miR-1292-5p, hsa-miR-1295a, hsa-miR-1296-5p, hsa-miR-1297, hsa-miR-1301-3p, hsa-miR-1303, hsa-miR-1307-3p, hsa-miR-130a-3p, hsa-miR-130b-3p, hsa-miR-130b-5p, hsa-miR-132-3p,
hsa-miR-133a-3p, hsa-miR-133b, hsa-miR-134-5p, hsa-miR-135a-5p, hsa-miR-135b-5p, hsa-miR-136-5p, hsa-miR-137-3p, hsa-miR-138-5p, hsa-miR-139-3p, hsa-miR-139-5p, hsa-miR-140-3p, hsa-miR-140-5p, hsa-miR-141-3p, hsa-miR-142-3p, hsa-miR-142-5p, hsa-miR-143-3p, hsa-miR-144-3p, hsa-miR-145-5p, hsa-miR-146a-3p, hsa-miR-146a-5p, hsa-miR-146b-5p, hsa-miR-148a-3p, hsa-miR-148b-3p, hsa-miR-149-3p, hsa-miR-149-5p,
hsa-miR-150-5p, hsa-miR-151a-3p, hsa-miR-151a-5p, hsa-miR-152-3p, hsa-miR-153-3p, hsa-miR-155-3p, hsa-miR-155-5p, hsa-miR-15a-3p, hsa-miR-15a-5p, hsa-miR-15b-5p, hsa-miR-16-1-3p, hsa-miR-16-2-3p, hsa-miR-16-5p, hsa-miR-17-3p, hsa-miR-17-5p, hsa-miR-181a-2-3p, hsa-miR-181a-3p, hsa-miR-181a-5p, hsa-miR-181b-5p, hsa-miR-181c-5p, hsa-miR-181d-5p, hsa-miR-182-3p, hsa-miR-182-5p, hsa-miR-183-3p, hsa-miR-183-5p,
hsa-miR-184, hsa-miR-185-3p, hsa-miR-185-5p, hsa-miR-186-3p, hsa-miR-186-5p, hsa-miR-187-3p, hsa-miR-188-5p, hsa-miR-18a-3p, hsa-miR-18a-5p, hsa-miR-18b-5p, hsa-miR-1908-5p, hsa-miR-1909-5p, hsa-miR-190a-5p, hsa-miR-191-3p, hsa-miR-191-5p, hsa-miR-1913, hsa-miR-1914-3p, hsa-miR-1914-5p, hsa-miR-192-5p, hsa-miR-193a-3p, hsa-miR-193a-5p, hsa-miR-193b-3p, hsa-miR-193b-5p, hsa-miR-194-5p, hsa-miR-195-5p,
hsa-miR-196a-5p, hsa-miR-196b-3p, hsa-miR-196b-5p, hsa-miR-197-3p, hsa-miR-198, hsa-miR-199a-3p, hsa-miR-199a-5p, hsa-miR-199b-5p, hsa-miR-19a-3p, hsa-miR-19b-1-5p, hsa-miR-19b-3p, hsa-miR-200a-3p, hsa-miR-200b-3p, hsa-miR-200c-3p, hsa-miR-202-3p, hsa-miR-203a-3p, hsa-miR-204-5p, hsa-miR-205-5p, hsa-miR-206, hsa-miR-208a-3p, hsa-miR-208b-3p, hsa-miR-20a-3p, hsa-miR-20a-5p, hsa-miR-20b-5p, hsa-miR-21-5p,
hsa-miR-210-3p, hsa-miR-211-5p, hsa-miR-2110, hsa-miR-212-3p, hsa-miR-214-3p, hsa-miR-215-5p, hsa-miR-216a-5p, hsa-miR-216b-5p, hsa-miR-217-5p, hsa-miR-218-5p, hsa-miR-219a-5p, hsa-miR-22-3p, hsa-miR-22-5p, hsa-miR-221-3p, hsa-miR-221-5p, hsa-miR-222-3p, hsa-miR-223-3p, hsa-miR-224-5p, hsa-miR-23a-3p, hsa-miR-23a-5p, hsa-miR-23b-3p, hsa-miR-23b-5p, hsa-miR-24-2-5p, hsa-miR-24-3p, hsa-miR-25-3p,
hsa-miR-25-5p, hsa-miR-26a-2-3p, hsa-miR-26a-5p, hsa-miR-26b-3p, hsa-miR-26b-5p, hsa-miR-27a-3p, hsa-miR-27b-3p, hsa-miR-27b-5p, hsa-miR-28-3p, hsa-miR-28-5p, hsa-miR-296-3p, hsa-miR-296-5p, hsa-miR-298, hsa-miR-299-5p, hsa-miR-29a-3p, hsa-miR-29b-2-5p, hsa-miR-29b-3p, hsa-miR-29c-3p, hsa-miR-29c-5p, hsa-miR-301a-3p, hsa-miR-301b-3p, hsa-miR-302a-3p, hsa-miR-302b-3p, hsa-miR-302c-3p, hsa-miR-302d-3p,
hsa-miR-30a-3p, hsa-miR-30a-5p, hsa-miR-30b-3p, hsa-miR-30b-5p, hsa-miR-30c-1-3p, hsa-miR-30c-2-3p, hsa-miR-30c-5p, hsa-miR-30d-5p, hsa-miR-30e-3p, hsa-miR-30e-5p, hsa-mir-31, hsa-miR-31-3p, hsa-miR-31-5p, hsa-miR-3140-3p, hsa-miR-3157-5p, hsa-miR-3176, hsa-miR-3177-3p, hsa-miR-3187-3p, hsa-miR-32-5p, hsa-miR-3200-3p, hsa-miR-320a-3p, hsa-miR-320b, hsa-miR-320c, hsa-miR-320d, hsa-miR-320e,
hsa-miR-324-3p, hsa-miR-324-5p, hsa-miR-326, hsa-miR-328-3p, hsa-miR-330-3p, hsa-miR-330-5p, hsa-miR-331-3p, hsa-miR-331-5p, hsa-miR-335-5p, hsa-miR-337-3p, hsa-miR-338-3p, hsa-miR-338-5p, hsa-miR-339-5p, hsa-miR-33a-5p, hsa-miR-33b-5p, hsa-miR-340-3p, hsa-miR-340-5p, hsa-miR-342-3p, hsa-miR-342-5p, hsa-miR-345-5p, hsa-miR-346, hsa-miR-34a-3p, hsa-miR-34a-5p, hsa-miR-34b-3p, hsa-miR-34b-5p,
hsa-miR-34c-5p, hsa-miR-361-3p, hsa-miR-361-5p, hsa-miR-3615, hsa-miR-362-3p, hsa-miR-362-5p, hsa-miR-3620-3p, hsa-miR-363-3p, hsa-miR-365a-3p, hsa-miR-3679-3p, hsa-miR-369-5p, hsa-miR-370-3p, hsa-miR-372-3p, hsa-miR-373-3p, hsa-miR-374a-5p, hsa-miR-374b-5p, hsa-miR-375-3p, hsa-miR-376a-3p, hsa-miR-376a-5p, hsa-miR-377-3p, hsa-miR-378a-3p, hsa-miR-378a-5p, hsa-miR-378c, hsa-miR-380-5p, hsa-miR-383-5p,
hsa-miR-3928-3p, hsa-miR-3929, hsa-miR-3934-5p, hsa-miR-409-3p, hsa-miR-421, hsa-miR-422a, hsa-miR-423-3p, hsa-miR-423-5p, hsa-miR-424-3p, hsa-miR-424-5p, hsa-miR-425-3p, hsa-miR-425-5p, hsa-miR-4284, hsa-miR-4286, hsa-miR-429, hsa-miR-4324, hsa-miR-433-3p, hsa-miR-448, hsa-miR-449a, hsa-miR-449b-5p, hsa-miR-449c-5p, hsa-miR-450a-5p, hsa-miR-450b-5p, hsa-miR-451a, hsa-miR-454-3p,
hsa-miR-454-5p, hsa-miR-455-3p, hsa-miR-455-5p, hsa-miR-483-3p, hsa-miR-483-5p, hsa-miR-484, hsa-miR-485-3p, hsa-miR-485-5p, hsa-miR-488-5p, hsa-miR-491-5p, hsa-miR-494-3p, hsa-miR-495-3p, hsa-miR-497-5p, hsa-miR-498-5p, hsa-miR-499a-5p, hsa-miR-500a-3p, hsa-miR-500a-5p, hsa-miR-501-3p, hsa-miR-501-5p, hsa-miR-502-3p, hsa-miR-502-5p, hsa-miR-503-5p, hsa-miR-504-5p, hsa-miR-505-3p, hsa-miR-505-5p,
hsa-miR-510-5p, hsa-miR-511-5p, hsa-miR-513a-3p, hsa-miR-515-3p, hsa-miR-519a-3p, hsa-miR-519b-3p, hsa-miR-519c-3p, hsa-miR-519d-3p, hsa-miR-519e-3p, hsa-miR-520a-3p, hsa-miR-520b-3p, hsa-miR-520h, hsa-miR-521, hsa-miR-522-3p, hsa-miR-524-5p, hsa-miR-532-3p, hsa-miR-532-5p, hsa-miR-542-3p, hsa-miR-542-5p, hsa-miR-545-3p, hsa-miR-548a-3p, hsa-miR-548aa, hsa-miR-548b-3p, hsa-miR-548d-3p, hsa-miR-548d-5p,
hsa-miR-548o-3p, hsa-miR-550a-3p, hsa-miR-550a-5p, hsa-miR-551b-3p, hsa-miR-559, hsa-miR-562, hsa-miR-572, hsa-miR-574-5p, hsa-miR-5787, hsa-miR-590-3p, hsa-miR-595, hsa-miR-598-3p, hsa-miR-603, hsa-miR-605-5p, hsa-miR-608, hsa-miR-612, hsa-miR-613, hsa-miR-615-3p, hsa-miR-622, hsa-miR-625-3p, hsa-miR-625-5p, hsa-miR-628-3p, hsa-miR-628-5p, hsa-miR-629-3p, hsa-miR-629-5p,
hsa-miR-630, hsa-miR-633, hsa-miR-636, hsa-miR-637, hsa-miR-639, hsa-miR-642a-5p, hsa-miR-644a, hsa-miR-650, hsa-miR-652-3p, hsa-miR-654-3p, hsa-miR-657, hsa-miR-660-5p, hsa-miR-661, hsa-miR-662, hsa-miR-663a, hsa-miR-664a-3p, hsa-miR-671-3p, hsa-miR-671-5p, hsa-miR-675-5p, hsa-miR-7-1-3p, hsa-miR-7-5p, hsa-miR-708-5p, hsa-miR-744-3p, hsa-miR-744-5p, hsa-miR-760,
hsa-miR-765, hsa-miR-766-3p, hsa-miR-769-3p, hsa-miR-769-5p, hsa-miR-802, hsa-miR-874-3p, hsa-mir-877, hsa-miR-877-3p, hsa-miR-877-5p, hsa-miR-885-5p, hsa-miR-9-3p, hsa-miR-9-5p, hsa-miR-92a-1-5p, hsa-miR-92a-3p, hsa-miR-92b-3p, hsa-miR-92b-5p, hsa-miR-93-3p, hsa-miR-93-5p, hsa-miR-935, hsa-miR-940, hsa-miR-941, hsa-miR-942-5p, hsa-miR-943, hsa-miR-96-5p, hsa-miR-98-5p,
hsa-miR-99a-3p, hsa-miR-99a-5p, hsa-miR-99b-3p, hsa-miR-99b-5p

microRNA set: GO0005634 nucleus
